PRICKLE2-AS3
Homo sapiens, Enrichr library lncHUB lncRNA Co-Expression

Set type: genes whose expression correlates most with the named gene across public RNA-seq samples
Resource: https://amp.pharm.mssm.edu/lnchub/

Genes (100):
ADAM20 AFF4 AGO3 AKAP11 ANKRD12 ARHGAP5 ASH1L ATRX ATXN1 BDP1 BIRC6 BLTP1 BMPR2 BRWD1 CACNA1C CALD1 CCSER2 CHD9 CLOCK CPED1 CPLANE1 DIXDC1 DPP8 EML1 ERCC6L2
EVI5 FER FERMT2 GPR52 HAPSTR1 HCFC2 HECTD2 HIPK3 HOOK3 KATNAL1 KCNMA1 KIAA0825 KMT2C LNPEP LPP MACF1 MAP3K2 MAP3K20 MBD5 MKLN1 MON2 MYO9A NF1 NFIA NOTCH2NLA
OCLM PARVA PBOV1 PCNX1 PEAK1 PHC3 PIK3C2A PLEKHA3 POU5F2 PPP1R12A PRICKLE2 PRKG1 PURA RALGAPA1 RC3H1 REV3L RGPD5 RGPD8 RO60 SETBP1 SHPRH SLC9C1 SLMAP SORBS1 STON1
STON1-GTF2A1L SVIL SYNE1 SYNPO2 TAOK1 TAS2R13 TAS2R19 TAS2R30 TAS2R50 TEAD1 UBR1 USP34 VPS13B VPS13C WDFY3 WDR74 ZBED6 ZBTB20 ZBTB37 ZC3H6 ZNF407 ZNF460 ZNF483 ZNF484 ZNF805
